microRNA set: RUFY3
Species: Homo sapiens
Database: miEAA, NPInter mature

microRNAs (78):
hsa-miR-548h-5p hsa-miR-944 hsa-miR-548i hsa-miR-26a-1-3p hsa-miR-3681-3p hsa-miR-548a-3p hsa-miR-656-3p hsa-miR-4263 hsa-miR-338-3p hsa-miR-3125 hsa-miR-548b-3p hsa-miR-196b-3p hsa-miR-27a-3p hsa-miR-548w hsa-miR-3159 hsa-miR-548j-5p hsa-miR-576-3p hsa-miR-556-3p hsa-miR-216a-3p hsa-miR-3145-3p hsa-miR-98-5p hsa-miR-125b-1-3p hsa-miR-4500 hsa-miR-1909-3p hsa-miR-194-5p
hsa-miR-196a-3p hsa-miR-33a-3p hsa-miR-374b-3p hsa-miR-548f-3p hsa-miR-559 hsa-miR-214-3p hsa-miR-107 hsa-miR-128-3p hsa-miR-1324 hsa-miR-548c-3p hsa-miR-1252-5p hsa-miR-501-3p hsa-miR-889-3p hsa-miR-551b-3p hsa-miR-4324 hsa-miR-143-3p hsa-miR-513a-3p hsa-miR-195-3p hsa-miR-4319 hsa-miR-3116 hsa-miR-4261 hsa-miR-26a-2-3p hsa-miR-16-2-3p hsa-miR-298 hsa-miR-670-3p
hsa-miR-337-3p hsa-miR-4458 hsa-miR-802 hsa-miR-125a-3p hsa-miR-548e-3p hsa-miR-505-3p hsa-miR-4327 hsa-miR-27b-3p hsa-miR-4320 hsa-miR-548n hsa-miR-548d-3p hsa-miR-502-3p hsa-miR-491-3p hsa-miR-877-3p hsa-miR-548a-5p hsa-miR-126-3p hsa-miR-224-3p hsa-miR-105-3p hsa-miR-605-5p hsa-miR-617 hsa-miR-452-3p hsa-miR-548g-3p hsa-miR-607 hsa-miR-4307 hsa-miR-583
hsa-miR-203a-3p hsa-miR-2115-3p hsa-miR-103a-2-5p
